CHST15 (Homo sapiens): relations recorded in MSigDB transcription factor motif sets

CHST15 has its expression controlled by CEBPA; CEBPD.